Factor: SOX2 (SRY-box transcription factor 2) (part 4 of 7)
Species: Homo sapiens
Database: GTRD 20.06
Method: at least one ChIP-seq meta-cluster of the factor in the promoter, -1000 to +100 bp from the transcription start site

Bound genes, continued:
ENSG00000278773, ENSG00000278791, ENSG00000278860, ENSG00000278866, ENSG00000278875, ENSG00000278894, ENSG00000278905, ENSG00000278918, ENSG00000278952, ENSG00000278962, ENSG00000278963, ENSG00000278966, ENSG00000278969, ENSG00000278972, ENSG00000278995, ENSG00000279029, ENSG00000279036, ENSG00000279048, ENSG00000279063, ENSG00000279068, ENSG00000279069, ENSG00000279071, ENSG00000279082, ENSG00000279084, ENSG00000279086,
ENSG00000279114, ENSG00000279126, ENSG00000279138, ENSG00000279140, ENSG00000279146, ENSG00000279153, ENSG00000279160, ENSG00000279171, ENSG00000279174, ENSG00000279181, ENSG00000279201, ENSG00000279212, ENSG00000279218, ENSG00000279237, ENSG00000279253, ENSG00000279257, ENSG00000279259, ENSG00000279268, ENSG00000279271, ENSG00000279275, ENSG00000279283, ENSG00000279306, ENSG00000279320, ENSG00000279329, ENSG00000279343,
ENSG00000279362, ENSG00000279369, ENSG00000279374, ENSG00000279376, ENSG00000279378, ENSG00000279392, ENSG00000279407, ENSG00000279410, ENSG00000279412, ENSG00000279431, ENSG00000279469, ENSG00000279499, ENSG00000279502, ENSG00000279505, ENSG00000279524, ENSG00000279533, ENSG00000279536, ENSG00000279538, ENSG00000279539, ENSG00000279562, ENSG00000279584, ENSG00000279601, ENSG00000279602, ENSG00000279609, ENSG00000279613,
ENSG00000279628, ENSG00000279631, ENSG00000279648, ENSG00000279650, ENSG00000279657, ENSG00000279670, ENSG00000279671, ENSG00000279673, ENSG00000279679, ENSG00000279686, ENSG00000279691, ENSG00000279692, ENSG00000279698, ENSG00000279699, ENSG00000279711, ENSG00000279725, ENSG00000279739, ENSG00000279742, ENSG00000279753, ENSG00000279772, ENSG00000279781, ENSG00000279796, ENSG00000279799, ENSG00000279809, ENSG00000279811,
ENSG00000279814, ENSG00000279839, ENSG00000279860, ENSG00000279865, ENSG00000279879, ENSG00000279884, ENSG00000279885, ENSG00000279886, ENSG00000279901, ENSG00000279908, ENSG00000279939, ENSG00000279940, ENSG00000279983, ENSG00000279988, ENSG00000280020, ENSG00000280032, ENSG00000280035, ENSG00000280046, ENSG00000280050, ENSG00000280053, ENSG00000280088, ENSG00000280092, ENSG00000280104, ENSG00000280106, ENSG00000280120,
ENSG00000280129, ENSG00000280135, ENSG00000280151, ENSG00000280154, ENSG00000280155, ENSG00000280161, ENSG00000280163, ENSG00000280177, ENSG00000280186, ENSG00000280187, ENSG00000280229, ENSG00000280233, ENSG00000280247, ENSG00000280260, ENSG00000280265, ENSG00000280277, ENSG00000280302, ENSG00000280308, ENSG00000280326, ENSG00000280331, ENSG00000280362, ENSG00000280364, ENSG00000280365, ENSG00000280367, ENSG00000280379,
ENSG00000280400, ENSG00000280403, ENSG00000280406, ENSG00000280426, ENSG00000280435, ENSG00000280440, ENSG00000280530, ENSG00000280571, ENSG00000280607, ENSG00000280671, ENSG00000280717, ENSG00000280734, ENSG00000280744, ENSG00000280778, ENSG00000280890, ENSG00000280893, ENSG00000280987, ENSG00000281010, ENSG00000281162, ENSG00000281311, ENSG00000281325, ENSG00000281348, ENSG00000281501, ENSG00000281527, ENSG00000281566,
ENSG00000281571, ENSG00000281676, ENSG00000281721, ENSG00000281873, ENSG00000281880, ENSG00000282278, ENSG00000282381, ENSG00000282413, ENSG00000282501, ENSG00000282668, ENSG00000282682, ENSG00000282827, ENSG00000282836, ENSG00000282840, ENSG00000282897, ENSG00000282907, ENSG00000282943, ENSG00000282975, ENSG00000282988, ENSG00000282996, ENSG00000283065, ENSG00000283117, ENSG00000283143, ENSG00000283156, ENSG00000283189,
ENSG00000283201, ENSG00000283224, ENSG00000283234, ENSG00000283253, ENSG00000283263, ENSG00000283299, ENSG00000283321, ENSG00000283332, ENSG00000283342, ENSG00000283352, ENSG00000283390, ENSG00000283436, ENSG00000283485, ENSG00000283515, ENSG00000283549, ENSG00000283580, ENSG00000283618, ENSG00000283619, ENSG00000283625, ENSG00000283635, ENTPD1-AS1, ENTPD3-AS1, ENTPD4, ENTPD6, ENTPD7,
ENTR1, ENTREP1, ENTREP2, ENTREP3, ENY2, EOGT, EOLA1, EOLA1-DT, EOLA2, EOLA2-DT, EOMES, EP300, EP400, EP400P1, EPAS1, EPB41, EPB41L1, EPB41L2, EPB41L3, EPB41L4A, EPB41L4B, EPB41L5, EPC1, EPC1-AS1, EPC2,
EPCAM, EPCIP-AS1, EPDR1, EPG5, EPHA10, EPHA2, EPHA3, EPHA4, EPHA5, EPHA5-AS1, EPHA6, EPHA7, EPHB1, EPHB3, EPHB4, EPHB6, EPHX1, EPM2A, EPM2A-DT, EPM2AIP1, EPN1, EPN2, EPN2-AS1, EPOR, EPPK1,
EPRS1, EPS15, EPS8, EPS8L1, EPS8L3, ERAL1, ERAP1, ERBB2, ERBB3, ERBB4, ERBIN, ERC1, ERC2, ERCC1, ERCC2, ERCC3, ERCC4, ERCC5, ERCC6, ERCC6L, ERCC6L2, ERCC6L2-AS1, EREG, ERF, ERFE,
ERG, ERG28, ERGIC1, ERGIC2, ERGIC3, ERH, ERI1, ERI2, ERI3, ERICH5, ERICH6, ERICH6-AS1, ERLEC1, ERLIN2, ERMAP, ERMARD, ERMN, ERMP1, ERN2, ERO1A, ERP27, ERP29, ERP44, ERRFI1, ERV3-1,
ERVK3-1, ESAM, ESAM-AS1, ESCO1, ESCO2, ESD, ESF1, ESPL1, ESPN, ESR1, ESR2, ESRG, ESRP1, ESRP2, ESRRA, ESRRB, ESRRG, ESS2, ESYT1, ESYT2, ETF1, ETFA, ETFB, ETFBKMT, ETFDH,
ETFRF1, ETHE1, ETNK1, ETNK1-DT, ETNK2, ETNPPL, ETS1, ETS1-AS1, ETV1, ETV3, ETV4, ETV5, ETV6, EVA1A, EVA1C, EVA1CP1, EVC, EVI2B, EVI5, EVI5L, EVL, EVPL, EVX1, EVX1-AS, EWSAT1,
EWSR1, EXD1, EXD2, EXD3, EXO1, EXO5, EXOC1, EXOC1L, EXOC2, EXOC3, EXOC4, EXOC5, EXOC5P1, EXOC6, EXOC6B, EXOC7, EXOC8, EXOG, EXOSC1, EXOSC10, EXOSC2, EXOSC3, EXOSC4, EXOSC5, EXOSC6,
EXOSC8, EXOSC8P1, EXOSC9, EXPH5, EXT1, EXTL2, EXTL3, EXTL3-AS1, EYA1, EYA2, EYA3, EYA4, EYS, EZH1, EZH2, F11, F11R, F13B, F2R, F2RL1, F3, F8, FA2H, FAABTP, FAAP20,
FAAP24, FABP3, FABP5, FABP7, FADD, FADS1, FADS2, FADS3, FAF1, FAF2, FAHD1, FALEC, FAM107A, FAM107B, FAM110A, FAM111A, FAM111A-DT, FAM111B, FAM114A1, FAM114A2, FAM117A, FAM117B, FAM120AOS, FAM120B, FAM131A,
FAM131B-AS2, FAM131C, FAM133B, FAM135A, FAM135B, FAM13A, FAM13C, FAM149B1, FAM151B, FAM151B-DT, FAM156A, FAM161A, FAM161B, FAM162A, FAM162B, FAM167A, FAM168A, FAM168B, FAM169A, FAM171A2, FAM174A, FAM174A-DT, FAM174B, FAM174C, FAM177B,
FAM180B, FAM181A, FAM181A-AS1, FAM184A, FAM185A, FAM187A, FAM193A, FAM193B, FAM194C, FAM199X, FAM204A, FAM20A, FAM20C, FAM215A, FAM216A, FAM219A, FAM219B, FAM220A, FAM222A, FAM222B, FAM227A, FAM227B, FAM228B, FAM229A, FAM229B,
FAM234A, FAM24B, FAM32A, FAM3A, FAM3B, FAM3C, FAM43A, FAM47E, FAM47E-STBD1, FAM53A, FAM53B, FAM66B, FAM74A3, FAM76A, FAM76B, FAM78A, FAM81A, FAM81B, FAM86B3P, FAM86C1P, FAM86DP, FAM86FP, FAM86HP, FAM87B, FAM88B,
FAM89A, FAM89B, FAM8A1, FAN1, FANCA, FANCB, FANCD2, FANCE, FANCG, FANCI, FANCL, FANCM, FAR1, FAR2, FAR2-AS1, FARP1, FARP2, FARS2, FARSA, FARSB, FAS, FASLG, FASN, FASTKD1, FASTKD2,
FASTKD3, FASTKD4, FASTKD5, FAT1, FAT3, FAU, FAXC, FAXDC2, FBF1, FBH1, FBLIM1, FBLN1, FBLN7, FBN2, FBN3, FBP1, FBRS, FBXL13, FBXL14, FBXL15, FBXL16, FBXL17, FBXL18, FBXL19, FBXL19-AS1,
FBXL2, FBXL20, FBXL5, FBXL6, FBXL7, FBXL8, FBXL9P, FBXO10, FBXO11, FBXO15, FBXO16, FBXO21, FBXO24, FBXO27, FBXO28, FBXO3, FBXO31, FBXO32, FBXO33, FBXO34, FBXO34-AS1, FBXO36, FBXO38, FBXO45, FBXO46,
FBXO47, FBXO48, FBXO5, FBXO7, FBXO8, FBXO9, FBXW11, FBXW12, FBXW2, FBXW5, FBXW7, FBXW8, FBXW9, FCAMR, FCF1, FCGRT, FCHO1, FCHO2, FCHSD1, FCHSD2, FCRL3, FCRL3-AS1, FCSK, FDFT1, FDPS,
FDPSP9, FDX1, FDX2, FDXACB1, FDXR, FEM1A, FEM1B, FEM1C, FEN1, FENDRR, FER, FER1L4, FER1L5, FER1L6-AS1, FERD3L, FERMT1, FERMT2, FERRY3, FETUB, FEZF1, FEZF1-AS1, FEZF2, FGA, FGD3, FGD4,
FGD5-AS1, FGD6, FGF1, FGF12, FGF12-AS1, FGF13, FGF13-AS1, FGF14, FGF17, FGF18, FGF19, FGF3, FGF7, FGFBP3, FGFR1, FGFR1OP2, FGFR2, FGFR4, FGFRL1, FGGY, FGL1, FGL2, FH, FHAD1, FHDC1,
FHIP1A, FHIP1A-DT, FHIP1B, FHIP2A, FHIT, FHL1, FHL1P1, FHL2, FHOD1, FHOD3, FIBCD1, FIBP, FICD, FIG4, FIGN, FIGNL1, FIGNL2-DT, FILIP1, FILIP1L, FIP1L1, FIRRE, FIRRM, FIS1, FITM2, FIZ1,
FJX1, FKBP10, FKBP11, FKBP14, FKBP15, FKBP1A, FKBP1B, FKBP2, FKBP3, FKBP4, FKBP5, FKBP7, FKBP8, FKBP9, FKBPL, FKRP, FKTN, FKTN-AS1, FLACC1, FLAD1, FLCN, FLG-AS1, FLI1, FLII, FLJ13224,
FLJ16779, FLJ30679, FLJ33534, FLJ46284, FLNA, FLNB, FLNC-AS1, FLOT1, FLOT2, FLRT2, FLRT3, FLT1, FLT1P1, FLT3, FLVCR1, FLVCR1-DT, FLVCR2, FLVCR2-AS1, FLYWCH1, FLYWCH2, FMC1, FMC1-LUC7L2, FMN1, FMN2, FMNL2,
FMNL3, FMO4, FMO6P, FMO9P, FMOD, FN1, FN3KRP, FNBP4, FNDC1, FNDC1-IT1, FNDC11, FNDC3A, FNDC3B, FNDC4, FNIP1, FNIP2, FNTA, FNTB, FO704657.1, FOCAD, FOCAD-AS1, FOLH1, FOLR1, FOS, FOSB,
FOSL1, FOSL2, FOXA1, FOXA2, FOXA3, FOXB1, FOXD3, FOXD3-AS1, FOXG1, FOXH1, FOXI2, FOXJ1, FOXJ3, FOXK2, FOXM1, FOXN2, FOXN3, FOXN3-AS1, FOXO3, FOXO4, FOXP1, FOXP2, FOXP3, FOXP4, FOXP4-AS1,
FOXQ1, FOXRED1, FOXRED2, FPGS, FRA10AC1, FRAS1, FRAT1, FRAT2, FREM1, FREM2, FRG1, FRG1-DT, FRG1CP, FRG1HP, FRMD3, FRMD4A, FRMD4B, FRMD5, FRMD6, FRMPD2, FRMPD4, FRRS1, FRS2, FRS3, FRY,
FRYL, FSAF1, FSBP, FSCN1, FSD1, FSD1L, FSIP1, FST, FSTL3, FSTL4, FSTL5, FTCD, FTCDNL1, FTH1, FTL, FTO, FTSJ1, FTSJ3, FTX, FUBP1, FUBP3, FUCA1, FUCA2, FUNDC1, FURIN,
FUS, FUT2, FUT4, FUT5, FUT8, FUZ, FXR1, FXR2, FXYD1, FXYD3, FXYD4, FXYD5, FXYD6, FYCO1, FYN, FYTTD1, FZD1, FZD10, FZD10-AS1, FZD2, FZD3, FZD4, FZD4-DT, FZD5, FZD7,
FZD8, FZR1, G2E3, G3BP1, G3BP2, G6PC3, G6PD, GAA, GAB1, GAB2, GABARAP, GABARAPL1, GABARAPL2, GABBR1, GABBR2, GABPA, GABPB1, GABPB2, GABRA1, GABRA3, GABRA6, GABRB2, GABRB3, GABRG3, GABRP,
GAD1, GADD45A, GADD45B, GADD45G, GADD45GIP1, GAK, GAL3ST1, GAL3ST4, GALC, GALE, GALK1, GALK2, GALM, GALNT10, GALNT11, GALNT12, GALNT13, GALNT14, GALNT16, GALNT2, GALNT3, GALNT4, GALNT5, GALNT6, GALNT7,
GALNT8, GALNTL5, GALT, GAN, GANAB, GANC, GAP43, GAPDH, GAPDHP50, GAPDHP58, GAPT, GAR1, GAR1-DT, GARIN1B, GARIN2, GARIN5A, GARNL3, GARRE1, GARS1, GART, GAS1, GAS1RR, GAS2, GAS2L1, GAS2L3,
GAS5, GAS7, GASK1B-AS1, GATA2, GATA3, GATA3-AS1, GATA6, GATA6-AS1, GATAD1, GATAD2A, GATAD2B, GATB, GATC, GATM, GAU1, GBA1, GBA1LP, GBE1, GBF1, GBP5, GBX2-AS1, GCA, GCAT, GCC1, GCC2,
GCDH, GCH1, GCHFR, GCLC, GCLM, GCN1, GCNT1, GCNT1P3, GCNT2, GCNT3, GCSAM, GCSAML, GCSH, GCSIR, GDA, GDAP1, GDAP2, GDE1, GDF11, GDF15, GDF3, GDF5, GDF9, GDI1, GDI2,
GDNF, GDPD1, GDPD2, GDPD5, GDPGP1, GEMIN2, GEMIN4, GEMIN5, GEMIN6, GEMIN7, GEMIN8, GEN1, GET1, GET3, GET4, GFAP, GFER, GFI1B, GFM1, GFM2, GFOD1, GFOD2, GFPT1, GFPT2, GFRA1,
GFUS, GFY, GGA1, GGA3, GGACT, GGCT, GGCTP1, GGCX, GGH, GGN, GGPS1, GGT7, GHDC, GHET1, GHITM, GHR, GHRLOS, GID4, GID8, GIGYF2, GIHCG, GIMAP4, GIMAP5, GIN1, GINM1,
GINS1, GINS2, GINS3, GINS4, GIPC1, GIPC2, GIPR, GIRGL, GIT1, GIT2, GJA1, GJB4, GJC1, GLA, GLB1, GLB1L, GLCCI1, GLCE, GLDC, GLE1, GLG1, GLI1, GLI2, GLI3, GLIPR1,
GLIPR1L1, GLIPR1L2, GLIS2, GLIS2-AS1, GLIS3, GLIS3-AS1, GLMP, GLO1, GLOD4, GLRA1, GLRB, GLRX, GLRX2, GLRX3, GLRX3P1, GLRX5, GLS2, GLT8D1, GLT8D2, GLTC1, GLTP, GLUD1, GLUD1P2, GLUD1P3, GLUL,
GLYATL1, GLYATL1-AS1, GLYATL2, GLYATL3, GLYCTK, GLYR1, GM2A, GMCL1, GMDS, GMDS-DT, GMEB1, GMFB, GMNC, GMNN, GMPPA, GMPPB, GMPR2, GNA12, GNA15-DT, GNAI1, GNAI2, GNAI3, GNAL, GNAQ, GNAS,
GNAS-AS1, GNAT1, GNB1, GNB1-DT, GNB2, GNB4, GNB5, GNG12-AS1, GNG2, GNG3, GNG5, GNG7, GNGT1, GNL1, GNL2, GNL3, GNL3L, GNMT, GNPAT, GNPDA2, GNPNAT1, GNPTAB, GNPTG, GNRHR2, GNS,
GOLGA1, GOLGA2, GOLGA2P5, GOLGA3, GOLGA4, GOLGA4-AS1, GOLGA5, GOLGA6L2, GOLGA6L4, GOLGA7, GOLGA8A, GOLGA8B, GOLGB1, GOLIM4, GOLM2, GOLPH3, GOLPH3L, GOLT1A, GOLT1B, GON4L, GON7, GOPC, GORAB, GORAB-AS1, GORASP1,
GORASP2, GOSR1, GOSR2, GOT1, GOT1-DT, GOT1L1, GOT2, GPA33, GPALPP1, GPAM, GPANK1, GPAT3, GPAT4, GPATCH11, GPATCH2L, GPATCH3, GPATCH4, GPATCH8, GPBP1, GPBP1L1, GPC1, GPC2, GPC5-AS1, GPC6, GPC6-AS1,
GPCPD1, GPD1L, GPD2, GPER1, GPHA2, GPHN, GPHRA, GPHRB, GPI, GPKOW, GPM6A, GPM6A-AS1, GPM6B, GPN1, GPN3, GPNMB, GPR107, GPR108, GPR137, GPR137B, GPR137C, GPR139, GPR141, GPR146, GPR150,
GPR155, GPR156, GPR158, GPR160, GPR161, GPR162, GPR17, GPR173, GPR180, GPR19, GPR3, GPR31, GPR39, GPR55, GPR63, GPR85, GPRC5A, GPRC5B, GPRC5C, GPRC5D-AS1, GPRIN2, GPS2, GPS2P2, GPSM2, GPSM3,
GPT2, GPX1, GPX2, GPX4, GPX8, GRAMD1A, GRAMD1B, GRAMD1C, GRAMD2B, GRAP2, GRASLND, GRB10, GRB2, GRB7, GREB1, GREB1L, GREB1L-DT, GRHL1, GRHL2, GRHL2-DT, GRHL3, GRIA1, GRIA3, GRID1-AS2, GRID2IP,
GRIK2, GRIK4, GRIK5, GRIN1, GRIN2A, GRIN2B, GRIN3A, GRINA, GRIP1, GRIPAP1, GRK2, GRK4, GRK5, GRK6, GRM1, GRM3, GRM4, GRM7, GRM7-AS3, GRM8, GRN, GRPEL1, GRPEL2, GRSF1, GRWD1,
GSAP, GSC, GSDMD, GSE1, GSE1-AS1, GSK3A, GSK3B, GSK3B-DT, GSN, GSN-AS1, GSPT1, GSPT2, GSR, GSS, GSTA1, GSTA4, GSTCD, GSTK1, GSTM4, GSTO1, GSTO2, GSTO3P, GSTP1, GSTZ1, GSX1,
GTF2A1, GTF2A1-AS1, GTF2A2, GTF2B, GTF2E1, GTF2E2, GTF2F1, GTF2F2, GTF2H1, GTF2H3, GTF2H4, GTF2I, GTF2IP12, GTF2IP3, GTF2IP4, GTF2IRD1, GTF2IRD1P1, GTF3A, GTF3C1, GTF3C2, GTF3C2-AS2, GTF3C3, GTF3C4, GTF3C5, GTF3C6,
GTPBP1, GTPBP2, GTPBP3, GTPBP4, GTPBP6, GTPBP8, GTSE1, GTSE1-DT, GUCD1, GUCY1A2, GUCY1B1, GUF1, GUK1, GULP1, GUSB, GUSBP1, GUSBP11, GUSBP5, GVQW3, GXYLT1, GXYLT2, GYG1, GYG1P1, GYPC, GYS1,
GZF1, GZMA, GZMK, GZMOP, H1-10, H1-2, H1-3, H1-4, H1-5, H1-9P, H2AC11, H2AC12, H2AC13, H2AC14, H2AC15, H2AC16, H2AC17, H2AC20, H2AC21, H2AC25, H2AC4, H2AC6, H2AC7, H2AC8, H2AJ,
H2AX, H2AZ1, H2AZ2, H2AZ2-DT, H2BC11, H2BC12, H2BC13, H2BC14, H2BC15, H2BC16P, H2BC17, H2BC18, H2BC20P, H2BC21, H2BC26, H2BC27P, H2BC4, H2BC5, H2BC6, H2BC7, H2BC8, H2BC9, H3-3A, H3-3B, H3C1,
H3C10, H3C11, H3C12, H3C13, H3C6, H3C7, H3C9P, H3P33, H3P41, H3P42, H3P9, H3Y1, H4C1, H4C11, H4C12, H4C13, H4C16, H4C2, H4C3, H4C4, H4C5, H4C8, H6PD, HABP2, HABP4,
HACD1, HACD2, HACD3, HACE1, HACL1, HACL2, HADH, HADHA, HADHB, HAGH, HAGLR, HAND1, HAPLN1, HAPSTR1, HARS1, HARS2, HAS2, HAS2-AS1, HAS3, HASPIN, HAT1, HAUS2, HAUS3, HAUS4, HAUS5,
HAUS5-DT, HAUS6, HAUS8, HAVCR2, HAX1, HBP1, HBS1L, HCAR2, HCFC1R1, HCFC2, HCG15, HCG18, HCG25, HCG27, HCLS1, HCN3, HCP5, HCRT, HDAC1, HDAC11, HDAC11-AS1, HDAC2, HDAC3, HDAC4, HDAC4-AS1,
HDAC5, HDAC6, HDAC7, HDAC8, HDAC9, HDC, HDDC3, HDGF, HDGFL2, HDGFL3, HDHD2, HDHD3, HDHD5, HDHD5-AS1, HDIP1, HDLBP, HDX, HEATR1, HEATR3, HEATR5A, HEATR5A-DT, HEATR5B, HEBP1, HEBP2, HECA,
HECTD1, HECTD2, HECTD3, HECTD4, HECW1, HECW2, HECW2-AS1, HEG1, HELB, HELLS, HELQ, HELT, HELZ, HEMK1, HEMK2, HENMT1, HEPH, HERC1, HERC3, HERC4, HERC5, HERC6, HERPUD1, HERPUD2, HERPUD2-AS1,
HES1, HES2, HES3, HES4, HES5, HES6, HESX1, HEXA, HEXA-AS1, HEXB, HEXD, HEXIM1, HEXIM2, HEXIM2-AS2, HEY1, HEY2, HEY2-AS1, HGH1, HGS, HGSNAT, HHAT, HHEX, HHIP, HHLA2, HIBADH,
HIBCH, HIC1, HIF1A, HIF1A-AS3, HIF1AN, HIF3A, HIGD1A, HIGD2A, HIGD2B, HIKESHI, HILPDA, HILPDA-AS1, HINFP, HINT1, HINT2, HINT3, HIP1, HIP1R, HIPK1, HIPK1-AS1, HIPK2, HIPK3, HIRA, HIRIP3, HISLA,
HIST1H3B, HIVEP1, HIVEP3, HJURP, HJV, HK1, HK2-DT, HLA-C, HLA-DMA, HLA-DOA, HLA-DPB1, HLA-DQB2, HLA-DRA, HLA-E, HLA-F, HLA-F-AS1, HLCS, HLTF, HLTF-AS1, HM13, HM13-AS1, HM13-IT1, HMBOX1, HMBS, HMCN1,
HMCN2, HMG20A, HMG20B, HMGA1, HMGA2, HMGB1, HMGB1P32, HMGB2, HMGB3, HMGB3P22, HMGB3P27, HMGCL, HMGCR, HMGCS1, HMGN1, HMGN1P19, HMGN2, HMGN3, HMGN4, HMGN5, HMGXB3, HMGXB4, HMMR, HMOX1, HMOX2,
HMSD, HMX1, HNF1A-AS1, HNF4A-AS1, HNF4G, HNMT, HNRNPA0, HNRNPA1, HNRNPA1P57, HNRNPA2B1, HNRNPA3, HNRNPA3P8, HNRNPAB, HNRNPC, HNRNPD, HNRNPDL, HNRNPF, HNRNPH1, HNRNPH2, HNRNPH3, HNRNPK, HNRNPL, HNRNPLL, HNRNPM, HNRNPR,
HNRNPRP2, HNRNPU, HNRNPUL1, HNRNPUL2, HNRNPUL2-BSCL2, HOATZ, HOMER1, HOMER2, HOMER3, HOMEZ, HOOK1, HOOK2, HOPX, HORMAD2, HORMAD2-AS1, HOTAIR, HOTAIRM1, HOXA-AS3, HOXA1, HOXA10-HOXA9, HOXA11-AS, HOXA13, HOXA2, HOXA3, HOXA4,
HOXA6, HOXA7, HOXA9, HOXB-AS3, HOXB1, HOXB3, HOXB4, HOXB5, HOXB6, HOXB7, HOXC-AS2, HOXC10, HOXC13, HOXC5, HOXC9, HOXD11, HOXD8, HP, HP1BP3, HPAT5, HPCAL1, HPD, HPF1, HPGD, HPGDS,
HPS3, HPS4, HPS5, HPS6, HPSE2, HR, HRAS, HRH1, HRK, HROB, HS1BP3, HS2ST1, HS3ST1, HS3ST3A1, HS3ST3B1, HS3ST4, HS6ST1, HS6ST2, hsa-mir-423, HSBP1, HSCB, HSD11B1L, HSD11B2, HSD17B1-AS1, HSD17B11,
HSD17B12, HSD17B14, HSD17B3, HSD17B4, HSD17B6, HSD17B7, HSD17B8, HSD3B7, HSDL1, HSDL2, HSF1, HSF2, HSH2D, HSP90AA1, HSP90AB1, HSP90B1, HSPA12A, HSPA12A-AS1, HSPA13, HSPA14, HSPA1A, HSPA1B, HSPA1L, HSPA2, HSPA2-AS1,
HSPA4, HSPA4L, HSPA5, HSPA5-DT, HSPA6, HSPA8, HSPA9, HSPB1, HSPB3, HSPB6, HSPB9, HSPBAP1, HSPBP1, HSPD1, HSPE1, HSPE1-MOB4, HSPG2, HSPH1, HTATIP2, HTATSF1, HTD2, HTR1E, HTR1F, HTR3A, HTR5A,
HTR7P1, HTRA2, HUNK, HUS1, HUWE1, HVCN1, HYAL1, HYAL2, HYAL3, HYCC1, HYCC2, HYDIN, HYI, HYKK, HYOU1, HYPK, IAH1, IARS1, IARS2, IARS2P1, IBA57, IBA57-DT, IBTK, ICAM1, ICAM3,
ICAM4, ICAM4-AS1, ICAM5, ICE1, ICE2, ICE2P2, ICOS, ID1, ID2, ID2-AS1, ID3, IDE, IDH1, IDH1-AS1, IDH2, IDH3A, IDH3B, IDH3G, IDI1, IDNK, IDO1, IDO2, IER2, IER3, IER5,
IER5L, IFI16, IFI27, IFI27L1, IFI27L2, IFI44, IFI44L, IFI6, IFIH1, IFIT1, IFIT3, IFIT5, IFITM1, IFITM3, IFNAR1, IFNAR2, IFNAR2-IL10RB, IFNGR1, IFNK, IFRD1, IFRD2, IFT122, IFT140, IFT172, IFT20,
IFT22, IFT25, IFT27, IFT38, IFT43, IFT46, IFT52, IFT56, IFT57, IFT70A, IFT70B, IFT74, IFT74-AS1, IFT80, IFT81, IFT88, IFTAP, IGDCC3, IGDCC4, IGF1, IGF1R, IGF2BP1, IGF2BP2, IGF2BP2-AS1, IGF2BP3,
IGFBP2, IGFBP3, IGFBP5, IGFBP6, IGFBP7, IGFL2-AS1, IGFL4, IGFLR1, IGHMBP2, IGHV1OR21-1, IGKV2-30, IGKV2-36, IGLON5, IGLV1-51, IGLV3-19, IGLV9-49, IGLVV-66, IGLVVII-41-1, IGSF1, IGSF10, IGSF11-AS1, IGSF21, IGSF22, IGSF3, IGSF8,
IGSF9, IK, IKBIP, IKBKB, IKBKB-DT, IKBKG, IKZF1, IKZF2, IKZF3, IKZF4, IKZF5, IL10, IL10RA, IL10RB, IL11RA, IL12RB2, IL15, IL17RD, IL19, IL1B, IL1RAP, IL1RAPL1, IL23A, IL31RA, IL34,
IL40, IL4I1, IL4R, IL5, IL5RA, IL6, IL6-AS1, IL6ST, IL7R, ILF2, ILF3, ILF3-DT, ILK, ILRUN, ILRUN-AS1, IMMP1L, IMMP2L, IMMT, IMMTP1, IMP3, IMP4, IMPA1, IMPA2, IMPACT, IMPDH1,
IMPDH2, IMPG1, INAFM1, INAVA, INCA1, INCENP, INF2, ING1, ING2, ING2-DT, ING3, ING4, ING5, INHBA, INHBE, INIP, INKA1, INKA2, INKA2-AS1, INO80, INO80B, INO80B-WBP1, INO80C, INO80D, INO80E,
INPP4B, INPP5A, INPP5B, INPP5D, INPP5F, INPP5K, INPPL1, INSIG2, INSM1, INSM2, INSYN2A, INSYN2B, INTS1, INTS10, INTS12, INTS13, INTS14, INTS2, INTS3, INTS4, INTS5, INTS6, INTS6-AS1, INTS6L, INTS6L-AS1,
INTS7, INTS8, INTS9, INTU, INVS, IP6K1, IP6K2, IPCEF1, IPMK, IPO11, IPO13, IPO4, IPO5, IPO7, IPO8, IPO9, IPO9-AS1, IPPK, IQANK1, IQCB1, IQCE, IQCH, IQCJ, IQCK, IQCK-AS1,
IQGAP1, IQGAP2, IQGAP3, IQSEC1, IQUB, IRAG1, IRAG1-AS1, IRAG2, IRAK2, IRAK4, IREB2, IRF1, IRF2, IRF2-DT, IRF2BP1, IRF2BPL, IRF3, IRF4, IRF5, IRF6, IRF7, IRF8, IRF9, IRGQ, IRS2,
IRX2, IRX5, ISCA2, ISG15, ISG20, ISG20L2, ISL1, ISL1-DT, ISL2, ISLR2, ISOC2, IST1, ISY1, ISY1-RAB43, ITCH, ITFG1, ITFG2, ITFG2-AS1, ITGA10, ITGA2B, ITGA3, ITGA5, ITGA6, ITGA7, ITGA9-AS1,
ITGAE, ITGAM, ITGAV, ITGB1, ITGB1-DT, ITGB1BP1, ITGB3BP, ITGB5, ITGB8, ITIH5, ITK, ITM2C, ITPA, ITPK1, ITPKB, ITPKC, ITPR1, ITPR1-DT, ITPR2, ITPR3, ITPRID1, ITPRID2, ITPRIP, ITSN1, ITSN2,
IVD, IVNS1ABP, IWS1, IZUMO1, IZUMO2, IZUMO4, JADE1, JADE2, JADE3, JAG1, JAGN1, JAK1, JAK2, JAK3, JAKMIP2, JAKMIP2-AS1, JAM2, JAM3, JAML, JARID2, JARID2-AS1, JAZF1, JKAMP, JMJD1C, JMJD1C-AS1,
JMJD4, JMJD6, JMJD8, JMY, JOSD1, JOSD2, JPH1, JPH3, JPT1, JPT2, JPX, JRK, JRKL, JSRP1, JTB, JTB-DT, JUN, JUND, JUP, KAAG1, KALRN, KANK1, KANK3, KANSL1, KANSL1-AS1,
KANSL1L, KANSL2, KANSL3, KANTR, KARS1, KAT2A, KAT2B, KAT5, KAT6A, KAT6B, KAT7, KAT8, KATNA1, KATNAL1, KATNAL2, KATNB1, KATNBL1, KATNIP, KAZALD1, KAZALD1-DT, KAZN, KBTBD12, KBTBD2, KBTBD3, KBTBD4,
KBTBD6, KBTBD6-DT, KBTBD7, KBTBD8, KC877392.1, KCNA2, KCNAB1, KCNAB1-AS1, KCNAB2, KCNC3, KCND2, KCND3-AS1, KCND3-IT1, KCNF1, KCNG3, KCNH1, KCNH2, KCNH4, KCNH7-AS1, KCNH8, KCNIP2, KCNIP2-AS1, KCNIP4, KCNJ16, KCNJ2,
KCNJ5, KCNJ9, KCNK1, KCNK10, KCNK2, KCNK5, KCNMA1, KCNMB2, KCNMB4, KCNN1, KCNN2, KCNN3, KCNQ1-AS1, KCNQ1DN, KCNQ1OT1, KCNQ2, KCNQ3, KCNS3, KCNT2, KCNV1, KCTD1, KCTD10, KCTD11, KCTD13, KCTD14,
KCTD15, KCTD16, KCTD17, KCTD19, KCTD2, KCTD20, KCTD21, KCTD21-AS1, KCTD3, KCTD5, KCTD6, KCTD7, KCTD8, KCTD9, KDELR2, KDF1, KDM1A, KDM1B, KDM2A, KDM2B, KDM3A, KDM4A, KDM4B, KDM4C, KDM4D,
KDM4F, KDM5A, KDM5B, KDM5C, KDM6A, KDM6B, KDM8, KDR, KDSR, KDSR-DT, KEAP1, KEL, KERA, KGD4, KHDC4, KHDRBS1, KHDRBS3, KHNYN, KHSRP, KIAA0319, KIAA0319L, KIAA0408, KIAA0586, KIAA0753, KIAA0825,
KIAA0930, KIAA1143, KIAA1191, KIAA1217, KIAA1328, KIAA1586, KIAA1614, KIAA1671, KIAA1958, KIAA2013, KICS2, KIDINS220, KIF11, KIF12, KIF13A, KIF13B, KIF14, KIF15, KIF16B, KIF18A, KIF18B, KIF1A, KIF1B, KIF1C, KIF20A,
KIF20B, KIF21A, KIF21B, KIF22, KIF23, KIF23-AS1, KIF26A, KIF26B, KIF26B-AS1, KIF27, KIF2A, KIF2C, KIF3A, KIF3B, KIF3C, KIF4A, KIF4B, KIF5C, KIF6, KIF9, KIFAP3, KIFBP, KIFC1, KIFC2, KIFC3,
KILH, KIN, KISS1R, KITLG, KIZ, KL, KLC1, KLC2, KLC4, KLF11, KLF13, KLF15, KLF17P2, KLF3, KLF4, KLF4P1, KLF5, KLF6, KLF7, KLHDC1, KLHDC10, KLHDC2, KLHDC3, KLHDC4, KLHDC7A,
KLHDC8A, KLHDC8B, KLHDC9, KLHL11, KLHL12, KLHL14, KLHL18, KLHL2, KLHL20, KLHL21, KLHL22, KLHL24, KLHL25, KLHL26, KLHL27, KLHL28, KLHL3, KLHL32, KLHL36, KLHL4, KLHL41, KLHL5, KLHL6, KLHL6-AS1, KLHL7,
KLHL8, KLK10, KLK11, KLK13, KLK6, KLK7, KLK8, KLKB1, KLKP1, KLRB1, KLRF2, KLRG1, KMO, KMT2A, KMT2B, KMT2D, KMT5A, KMT5B, KMT5C, KNCN, KNL1, KNOP1, KNSTRN, KNTC1, KPNA1,
KPNA2, KPNA3, KPNA4, KPNA5, KPNA6, KPNB1, KPNB1-DT, KPTN, KRABD2, KRABD4, KRABD5, KRAS, KRCC1, KREMEN1, KREMEN2, KRI1, KRIT1, KRR1, KRT13, KRT15, KRT17, KRT18, KRT18P16, KRT18P35, KRT18P56,
KRT18P57, KRT19, KRT20, KRT223P, KRT23, KRT36, KRT42P, KRT5, KRT6A, KRT7, KRT7-AS, KRT8, KRT80, KRT9, KRTAP13-3, KRTAP19-7, KRTAP19-8, KRTAP20-2, KRTAP20-4, KRTAP27-1, KRTAP3-1, KRTAP3-3, KRTAP4-12, KRTAP5-14P, KRTAP5-5,
KRTAP6-2, KRTAP8-1, KRTCAP2, KSR1, KSR2, KTN1, KU-MEL-3, KXD1, KYAT1, KYAT3, L1TD1, L2HGDH, L3HYPDH, L3MBTL2, L3MBTL3, LACC1, LACTB, LACTB2, LAD1, LAGE3, LAMA2, LAMA4, LAMB1, LAMB2, LAMB3,
LAMB4, LAMC1, LAMC2, LAMP1, LAMP2, LAMP3, LAMP5, LAMTOR1, LAMTOR2, LAMTOR4, LAMTOR5, LAMTOR5-AS1, LANCL1, LANCL2, LAP3, LAPTM4A, LARGE1, LARGE1-AS1, LARGE2, LARP1, LARP4, LARP7, LARS1, LARS2, LAS1L,
LASP1, LATS1, LATS2, LAX1, LBH, LBHD1, LBR, LBX1-AS1, LCA5, LCA5L, LCAT, LCDR, LCE1C, LCEP4, LCK, LCLAT1, LCMT1, LCMT1-AS1, LCMT2, LCN9, LCOR, LCORL, LCP2, LCT-AS1, LCTL,
LDAF1, LDAH, LDB1, LDB2, LDHA, LDHB, LDHD, LDLR, LDLRAD3, LDLRAD4, LDOC1, LEF1, LEF1-AS1, LEKR1, LEMD1, LEMD1-AS1, LEMD1-DT, LEMD2, LEMD3, LENG1, LENG8, LENG8-AS1, LENG9, LEO1, LEPR,
LEPROT, LERFS, LETM2, LETMD1, LETR1, LFNG, LGALS1, LGALS12, LGALS3, LGALS3BP, LGALS4, LGALS8, LGALS8-AS1, LGALS9, LGALSL, LGI1, LGI4, LGMN, LGR5, LGR6, LGSN, LHB, LHFPL1, LHFPL2, LHFPL7,
LHPP, LHX1, LHX2, LHX5, LHX6, LHX9, LIAS, LIAT1, LIF-AS1, LIFR, LIG1, LIG3, LIG4, LIMA1, LIMCH1, LIMD1, LIMD2, LIMK1, LIMK2, LIMS1, LIN28A, LIN28B, LIN28B-AS1, LIN37, LIN52,
LIN54, LIN9, LINC-PINT, LINC-ROR, LINC00052, LINC00189, LINC00222, LINC00240, LINC00254, LINC00261, LINC00272, LINC00293, LINC00301, LINC00310, LINC00316, LINC00323, LINC00324, LINC00339, LINC00343, LINC00365, LINC00393, LINC00415, LINC00426, LINC00458, LINC00459,
LINC00467, LINC00471, LINC00472, LINC00473, LINC00486, LINC00499, LINC00513, LINC00520, LINC00540, LINC00550, LINC00561, LINC00562, LINC00570, LINC00578, LINC00581, LINC00601, LINC00606, LINC00609, LINC00620, LINC00626, LINC00635, LINC00639, LINC00642, LINC00652, LINC00662,
LINC00665, LINC00667, LINC00678, LINC00680, LINC00681, LINC00687, LINC00698, LINC00703, LINC00706, LINC00838, LINC00862, LINC00867, LINC00868, LINC00869, LINC00877, LINC00881, LINC00885, LINC00886, LINC00906, LINC00907, LINC00908, LINC00910, LINC00917, LINC00919, LINC00921,
LINC00922, LINC00926, LINC00929, LINC00933, LINC00939, LINC00941, LINC00957, LINC00964, LINC00972, LINC00974, LINC01010, LINC01012, LINC01013, LINC01018, LINC01038, LINC01069, LINC01089, LINC01091, LINC01097, LINC01100, LINC01101, LINC01102, LINC01109, LINC01111, LINC01121,
LINC01124, LINC01126, LINC01132, LINC01144, LINC01152, LINC01159, LINC01162, LINC01163, LINC01177, LINC01194, LINC01203, LINC01204, LINC01206, LINC01210, LINC01224, LINC01235, LINC01241, LINC01275, LINC01278, LINC01280, LINC01285, LINC01305, LINC01315, LINC01322, LINC01333,
LINC01342, LINC01347, LINC01348, LINC01350, LINC01353, LINC01354, LINC01363, LINC01392, LINC01393, LINC01396, LINC01399, LINC01409, LINC01411, LINC01414, LINC01416, LINC01426, LINC01429, LINC01431, LINC01435, LINC01445, LINC01465, LINC01471, LINC01480, LINC01483, LINC01484,
LINC01486, LINC01495, LINC01499, LINC01500, LINC01503, LINC01508, LINC01513, LINC01520, LINC01525, LINC01531, LINC01535, LINC01549, LINC01558, LINC01559, LINC01562, LINC01564, LINC01569, LINC01572, LINC01583, LINC01587, LINC01589, LINC01600, LINC01603, LINC01605, LINC01606,
LINC01619, LINC01623, LINC01625, LINC01635, LINC01664, LINC01686, LINC01690, LINC01704, LINC01707, LINC01708, LINC01716, LINC01728, LINC01730, LINC01739, LINC01758, LINC01762, LINC01776, LINC01777, LINC01778, LINC01781, LINC01783, LINC01805, LINC01816, LINC01819, LINC01823
